Organism: Homo sapiens
Source: Enrichr library GeDiPNet 2023
Set type: genes associated with a disease
Resource: http://gedipnet.bicnirrh.res.in/

Genes (13):
UCHL1 DNAJC6 PARK7 VPS13C HTRA2 PINK1 PRKN SNCA RTN2 CYP11B1 LRRK2 POR PODXL

Set: Female Sexual Dysfunction
